Gene set: heparan sulfate proteoglycan biosynthetic process (GO:0015012)
Species: Drosophila melanogaster
Database: FlyEnrichr library GO Biological Process GeneRIF Predicted zscore
Set type: genes predicted for the term from their co-expression with genes already linked to it

Genes (73):
- 18w (18 wheeler)
- ab (abrupt)
- Ace (Acetylcholine esterase)
- AGO1 (Argonaute-1)
- aPKC (atypical protein kinase C)
- bchs (blue cheese)
- beta-Spec (beta Spectrin)
- bowl (brother of odd with entrails limited)
- CadN (Cadherin-N)
- chn (charlatan)
- ci (cubitus interruptus)
- Cip4 (Cdc42-interacting protein 4)
- Cirl (Calcium-independent receptor for alpha-latrotoxin)
- Dad (Daughters against dpp)
- dally (division abnormally delayed)
- DCP2 (Decapping protein 2)
- Dg (Dystroglycan)
- DIP2 (DISCO Interacting Protein 2)
- dlg1 (discs large 1)
- Dll (Distal-less)
- drl (derailed)
- ec (echinus)
- EcR (Ecdysone receptor)
- ed (echinoid)
- emc (extra macrochaetae)
- Eph (Eph receptor tyrosine kinase)
- Ephrin (ephrin)
- esn (espinas)
- Fas3 (Fasciclin 3)
- fng (fringe)
- fra (frazzled)
- fz2 (frizzled 2)
- heph (hephaestus)
- Inx2 (Innexin 2)
- kug (kugelei)
- Lar (Leukocyte-antigen-related-like)
- Lrrk (Leucine-rich repeat kinase)
- mirr (mirror)
- mle (maleless)
- Nf1 (Neurofibromin 1)
- noc (no ocelli)
- Nrg (Neuroglian)
- Nrx-IV (Neurexin IV)
- ogre (optic ganglion reduced)
- Pcf11 (Pcf11 cleavage and polyadenylation factor subunit)
- PlexA (Plexin A)
- PlexB (Plexin B)
- Psi (P-element somatic inhibitor)
- sano (serrano)
- sd (scalloped)
- Sema1a (Semaphorin 1a)
- Sema2b (Semaphorin 2b)
- Shal (Shaker cognate l)
- sinu (sinuous)
- Sxl (Sex lethal)
- tara (taranis)
- TBPH (TAR DNA-binding protein-43 homolog)
- Ten-a (Tenascin accessory)
- ths (thisbe)
- tkv (thickveins)
- Tnks (tankyrase)
- Toll-7 (Toll-7)
- Tollo (tollo)
- trn (tartan)
- unc-13 (unc-13)
- unc-5 (unc-5)
- vari (varicose)
- vn (vein)
- wit (wishful thinking)
- wnd (wallenda)
- Wnt5 (Wnt oncogene analog 5)
- zfh2 (Zn finger homeodomain 2)
- Zyx (Zyxin)
